Gene list: PMC7940623-41467 2021 21725 MOESM11 ESM.xlsx-Extended Data Table 9 regulons-FOS Extended FOS
Species: Homo sapiens
Database: Enrichr library Rummagene transcription factors
Study: PMC7940623
Set type: gene sets mined from supplementary tables of open-access papers
Resource: https://rummagene.com/

Genes (116):
PBXIP1, RGCC, HS3ST1, PDPN, LLGL1, PRSS35, ARMCX5-GPRASP2, CLP1, EGR1, MBOAT2, IDH2, CMTM5, ATP1B2, MYL9, LRRTM1, FBLN5, ATP1A2, JUNB, ID3, LPAR1, SOX2, GPRASP2, MYO6, TOR1AIP1, TLCD1,
ABHD4, LAMB1, PLEKHB1, SMPD2, CCND2, MMD2, VIM, PHGDH, SERPINH1, PLEKHA4, PHKA2, SPACA6, COL16A1, DBP, NDRG1, APOE, TTYH1, DUSP1, NHERF1, CSRNP1, SOX10, SERPINE2, ISG15, HSPG2, ACSBG1,
SPARC, MPZ, CITED2, COL5A3, SERTAD1, FOSB, TIMP3, PLP1, RBM4B, PPP1R15A, CHD7, MATN4, PLXNB2, RCN3, ANGPT2, NID1, EFEMP2, SLC35E4, ATF1, BRPF1, HEY2, ZBED3, PLXDC2, NKAIN4, RARRES2,
CDC42EP3, KLF4, SEMA3B, PAQR6, FOS, ZFP36L1, GPM6B, PGF, CRYAB, PPP1R9A, MAFF, EGFL8, NR4A1, NPAS4, NCBP3, JUN, SOCS6, FJX1, PPP1R14C, SLC22A17, CALD1, TSPAN6, NR2F2, LAMA4, RGS12,
GSN, PELI3, NINL, LGI4, IER2, RDH5, HES1, ZFP36, CD81, VWA1, HSPA1A, PLPP3, EMP2, RAB5A, GPR37L1, PDLIM4
